Organism: Mus musculus
Source: Gene Ontology annotations
Aspect: biological process
Evidence codes: IBA biological aspect of ancestor; IDA direct assay; IEA electronic annotation; IMP mutant phenotype; ISO sequence orthology; ISS sequence or structural similarity

Genes annotated directly (5):
- G6pd2 (glucose-6-phosphate dehydrogenase 2): involved in, IBA; ISO
- G6pdx (glucose-6-phosphate dehydrogenase X-linked): involved in, IMP PMID:12466018; IMP PMID:22829586; IBA; ISO
- H6pd (hexose-6-phosphate dehydrogenase (glucose 1-dehydrogenase)): involved in, ISS; IBA; IEA; ISO
- Pgd (phosphogluconate dehydrogenase): involved in, IDA PMID:12466018; IDA PMID:5360673; IDA PMID:7496990; IBA; 3 more
- Pgls (6-phosphogluconolactonase): involved in, IBA; ISO; IEA; ISO PMID:31586547

GO term: pentose-phosphate shunt, oxidative branch
The branch of the pentose-phosphate shunt which involves the oxidation of glucose 6-P and produces ribulose 5-P, reduced NADP+ and carbon dioxide (CO2).
Identifier: GO:0009051
Synonyms: oxidative branch, pentose pathway; oxidative pentose phosphate pathway; pentose phosphate pathway, oxidative branch; pentose phosphate shunt, oxidative branch; pentose-phosphate pathway, oxidative branch
Parent terms: is a NADPH regeneration; is a carbohydrate derivative metabolic process; part of pentose-phosphate shunt
